Organism: Mus musculus
Source: Gene Ontology annotations
Aspect: biological process
Evidence codes: IMP mutant phenotype

Genes annotated directly (2):
- Epb41l5 (erythrocyte membrane protein band 4.1 like 5): acts upstream of or within, IMP PMID:17507402
- Tcf7l1 (transcription factor 7 like 1 (T cell specific, HMG box)): acts upstream of or within, IMP PMID:14668413

Further genes annotated to more specific terms (3):
Nodal Epha2 Axin1

GO term: axial mesoderm morphogenesis
The process in which the anatomical structures of the axial mesoderm are generated and organized.
Identifier: GO:0048319
Parent terms: is a mesoderm morphogenesis; part of axial mesoderm development
Child terms with annotated genes: axial mesoderm formation (3)
